Organism: Homo sapiens
Source: Enrichr library DisGeNET
Set type: genes associated with a disease
Resource: https://www.disgenet.org

Genes (9):
HDAC3, EFHD2, IGHE, CD151, MILR1, RHOA, IL3, FCER1A, OGA

Gene set: Cutaneous anaphylaxis
